Organism: Homo sapiens
Source: miEAA, GO Annotations indirect mature

microRNAs (483):
hsa-miR-4763-3p, hsa-miR-4463, hsa-miR-92a-3p, hsa-miR-6885-5p, hsa-miR-4516, hsa-let-7c-5p, hsa-miR-6884-5p, hsa-miR-3910, hsa-miR-6802-5p, hsa-miR-3689c, hsa-miR-4700-3p, hsa-miR-4483, hsa-miR-155-5p, hsa-miR-3170, hsa-miR-190a-5p, hsa-miR-4254, hsa-miR-3665, hsa-miR-6732-5p, hsa-miR-1908-5p, hsa-miR-7107-3p, hsa-miR-148a-5p, hsa-miR-132-3p, hsa-miR-942-5p, hsa-miR-615-3p, hsa-miR-146b-5p,
hsa-miR-548ba, hsa-miR-4719, hsa-miR-548j-3p, hsa-miR-542-3p, hsa-miR-375-3p, hsa-miR-4527, hsa-miR-4648, hsa-miR-6895-5p, hsa-miR-6874-5p, hsa-miR-202-3p, hsa-miR-6763-5p, hsa-miR-3147, hsa-miR-3148, hsa-miR-142-3p, hsa-miR-8078, hsa-miR-331-3p, hsa-miR-8065, hsa-miR-570-3p, hsa-miR-4728-5p, hsa-miR-30e-3p, hsa-miR-4464, hsa-miR-7110-5p, hsa-miR-323a-3p, hsa-miR-1185-1-3p, hsa-miR-22-3p,
hsa-miR-572, hsa-miR-34a-5p, hsa-miR-17-3p, hsa-miR-4291, hsa-miR-6779-5p, hsa-miR-7-1-3p, hsa-miR-7843-5p, hsa-miR-4296, hsa-miR-2277-3p, hsa-miR-548ae-3p, hsa-miR-4267, hsa-miR-574-5p, hsa-miR-1252-3p, hsa-miR-4732-5p, hsa-miR-6768-5p, hsa-miR-20b-5p, hsa-miR-1197, hsa-miR-7162-3p, hsa-let-7e-5p, hsa-miR-548d-3p, hsa-miR-6793-3p, hsa-miR-6815-5p, hsa-miR-7-2-3p, hsa-miR-3160-3p, hsa-miR-6858-5p,
hsa-miR-663a, hsa-miR-5191, hsa-miR-1537-5p, hsa-miR-486-3p, hsa-miR-1303, hsa-miR-30a-3p, hsa-miR-493-5p, hsa-miR-665, hsa-miR-1273h-5p, hsa-miR-5196-5p, hsa-miR-6740-5p, hsa-miR-4652-3p, hsa-miR-561-3p, hsa-miR-7151-5p, hsa-miR-96-5p, hsa-miR-6866-5p, hsa-miR-4769-5p, hsa-miR-8089, hsa-miR-548h-3p, hsa-miR-3927-3p, hsa-miR-4697-5p, hsa-miR-329-5p, hsa-miR-548z, hsa-miR-6721-5p, hsa-miR-34c-5p,
hsa-miR-6832-5p, hsa-miR-6801-5p, hsa-miR-4418, hsa-miR-892c-5p, hsa-miR-125a-5p, hsa-miR-372-3p, hsa-miR-212-3p, hsa-miR-505-5p, hsa-miR-455-5p, hsa-miR-616-5p, hsa-miR-92b-3p, hsa-miR-509-3-5p, hsa-miR-6759-5p, hsa-miR-6827-5p, hsa-miR-4455, hsa-miR-208b-3p, hsa-miR-4533, hsa-miR-485-5p, hsa-miR-7151-3p, hsa-miR-1265, hsa-miR-4710, hsa-miR-203a-3p, hsa-miR-4672, hsa-miR-6816-5p, hsa-miR-4458,
hsa-miR-1185-5p, hsa-miR-223-3p, hsa-miR-6882-3p, hsa-miR-548ac, hsa-miR-583, hsa-miR-4778-3p, hsa-miR-5000-3p, hsa-miR-6737-5p, hsa-miR-1185-2-3p, hsa-miR-4690-3p, hsa-let-7b-5p, hsa-miR-3672, hsa-miR-4488, hsa-miR-519e-3p, hsa-miR-449a, hsa-miR-182-5p, hsa-miR-519b-3p, hsa-miR-5093, hsa-let-7b-3p, hsa-miR-1827, hsa-miR-1910-3p, hsa-miR-221-5p, hsa-miR-15b-5p, hsa-miR-544b, hsa-miR-10b-5p,
hsa-miR-6790-5p, hsa-miR-133a-3p, hsa-miR-6864-3p, hsa-miR-3605-5p, hsa-miR-452-5p, hsa-miR-194-5p, hsa-miR-200c-3p, hsa-miR-6503-5p, hsa-miR-3975, hsa-miR-4659b-3p, hsa-miR-6847-5p, hsa-miR-455-3p, hsa-miR-5703, hsa-miR-28-5p, hsa-miR-3937, hsa-miR-4257, hsa-miR-218-5p, hsa-miR-3658, hsa-miR-4531, hsa-miR-578, hsa-miR-6796-5p, hsa-miR-519d-3p, hsa-miR-127-5p, hsa-miR-6511a-5p, hsa-miR-7852-3p,
hsa-miR-4295, hsa-miR-106b-5p, hsa-miR-6735-5p, hsa-let-7d-5p, hsa-miR-4434, hsa-miR-6500-5p, hsa-miR-4504, hsa-miR-423-3p, hsa-miR-639, hsa-miR-4999-5p, hsa-miR-147a, hsa-miR-451a, hsa-miR-30d-3p, hsa-let-7a-5p, hsa-miR-7109-5p, hsa-miR-5681a, hsa-miR-32-5p, hsa-miR-125b-5p, hsa-miR-509-5p, hsa-miR-499a-5p, hsa-miR-512-5p, hsa-miR-1304-5p, hsa-miR-450a-2-3p, hsa-miR-642a-3p, hsa-miR-4633-3p,
hsa-miR-6752-5p, hsa-miR-4281, hsa-miR-5787, hsa-miR-196a-5p, hsa-miR-641, hsa-miR-4676-3p, hsa-miR-3150b-3p, hsa-miR-195-5p, hsa-miR-3659, hsa-miR-767-3p, hsa-miR-4667-5p, hsa-miR-3689d, hsa-miR-6799-5p, hsa-miR-654-3p, hsa-miR-5701, hsa-miR-6879-5p, hsa-miR-6787-5p, hsa-miR-7704, hsa-miR-4681, hsa-miR-302f, hsa-miR-429, hsa-miR-590-3p, hsa-miR-582-5p, hsa-miR-4255, hsa-miR-4654,
hsa-miR-4329, hsa-miR-186-3p, hsa-miR-4697-3p, hsa-miR-3929, hsa-miR-222-3p, hsa-miR-20a-5p, hsa-miR-3714, hsa-miR-219b-5p, hsa-miR-548ah-3p, hsa-miR-3169, hsa-miR-448, hsa-miR-506-5p, hsa-miR-1909-3p, hsa-miR-558, hsa-miR-4500, hsa-miR-495-3p, hsa-miR-6501-3p, hsa-miR-1260b, hsa-miR-6089, hsa-miR-153-3p, hsa-miR-299-5p, hsa-miR-4640-5p, hsa-miR-4789-5p, hsa-miR-4650-3p, hsa-miR-1248,
hsa-miR-363-3p, hsa-miR-145-5p, hsa-miR-4537, hsa-miR-2115-5p, hsa-miR-33b-3p, hsa-miR-6883-5p, hsa-miR-520h, hsa-miR-548x-3p, hsa-let-7f-5p, hsa-miR-122b-5p, hsa-miR-637, hsa-miR-6074, hsa-miR-101-3p, hsa-miR-106a-5p, hsa-miR-873-3p, hsa-miR-98-5p, hsa-miR-3188, hsa-miR-548m, hsa-miR-365b-3p, hsa-miR-651-3p, hsa-miR-187-5p, hsa-miR-148b-3p, hsa-miR-3912-5p, hsa-miR-152-3p, hsa-miR-198,
hsa-miR-4742-5p, hsa-miR-3617-5p, hsa-miR-6722-3p, hsa-miR-4721, hsa-miR-2467-5p, hsa-miR-581, hsa-miR-6851-5p, hsa-miR-4748, hsa-miR-423-5p, hsa-miR-4290, hsa-miR-8060, hsa-miR-7974, hsa-miR-6886-3p, hsa-miR-877-5p, hsa-miR-6124, hsa-miR-4659a-3p, hsa-miR-6825-5p, hsa-miR-18a-3p, hsa-miR-296-3p, hsa-miR-548e-3p, hsa-miR-371b-5p, hsa-miR-892c-3p, hsa-miR-6780a-5p, hsa-let-7i-5p, hsa-miR-8485,
hsa-miR-4505, hsa-miR-4632-5p, hsa-miR-619-3p, hsa-miR-370-3p, hsa-miR-6887-5p, hsa-miR-221-3p, hsa-miR-5685, hsa-miR-3689b-3p, hsa-miR-26b-5p, hsa-miR-3196, hsa-miR-5688, hsa-miR-16-5p, hsa-miR-576-5p, hsa-miR-520a-3p, hsa-miR-3663-3p, hsa-miR-2355-5p, hsa-miR-335-3p, hsa-miR-19b-3p, hsa-miR-365a-3p, hsa-miR-3140-3p, hsa-miR-4645-5p, hsa-miR-6734-3p, hsa-miR-3679-5p, hsa-miR-6842-5p, hsa-miR-938,
hsa-miR-323a-5p, hsa-miR-6818-5p, hsa-miR-4265, hsa-miR-3175, hsa-miR-19a-3p, hsa-miR-4436a, hsa-miR-4436b-3p, hsa-miR-6887-3p, hsa-miR-302a-3p, hsa-miR-374b-5p, hsa-miR-200b-3p, hsa-miR-208a-3p, hsa-miR-4784, hsa-miR-548av-3p, hsa-miR-4724-5p, hsa-miR-5008-5p, hsa-miR-4282, hsa-miR-548ai, hsa-miR-1207-5p, hsa-miR-3139, hsa-miR-3150a-3p, hsa-miR-520f-3p, hsa-miR-1233-5p, hsa-miR-3202, hsa-miR-5694,
hsa-miR-503-5p, hsa-miR-548ag, hsa-miR-6798-5p, hsa-miR-6831-5p, hsa-miR-6855-5p, hsa-miR-93-5p, hsa-miR-4773, hsa-miR-4731-5p, hsa-miR-6778-5p, hsa-miR-642b-3p, hsa-miR-148a-3p, hsa-miR-6765-3p, hsa-miR-6752-3p, hsa-miR-215-5p, hsa-miR-3668, hsa-miR-3180, hsa-miR-6765-5p, hsa-miR-449b-3p, hsa-miR-449b-5p, hsa-miR-1911-3p, hsa-miR-4718, hsa-miR-6819-5p, hsa-miR-548v, hsa-miR-4717-3p, hsa-miR-6854-5p,
hsa-let-7f-1-3p, hsa-miR-5571-5p, hsa-miR-939-5p, hsa-miR-519c-3p, hsa-miR-298, hsa-miR-4268, hsa-miR-6785-5p, hsa-miR-645, hsa-miR-4643, hsa-miR-4685-3p, hsa-miR-24-3p, hsa-miR-4682, hsa-miR-1229-3p, hsa-miR-589-3p, hsa-miR-345-5p, hsa-miR-6873-5p, hsa-miR-7157-5p, hsa-miR-149-3p, hsa-miR-4322, hsa-miR-520b-3p, hsa-miR-519a-3p, hsa-miR-98-3p, hsa-miR-1293, hsa-miR-146a-5p, hsa-miR-6893-3p,
hsa-miR-539-5p, hsa-miR-324-3p, hsa-miR-567, hsa-miR-6880-5p, hsa-miR-6508-3p, hsa-miR-302c-3p, hsa-miR-5572, hsa-miR-6753-3p, hsa-miR-615-5p, hsa-miR-196b-5p, hsa-let-7f-2-3p, hsa-miR-6795-5p, hsa-miR-570-5p, hsa-miR-3689a-3p, hsa-miR-5088-3p, hsa-miR-515-3p, hsa-miR-1972, hsa-miR-548am-3p, hsa-miR-1288-5p, hsa-miR-6865-5p, hsa-miR-4287, hsa-miR-181a-5p, hsa-miR-492, hsa-miR-4790-5p, hsa-miR-328-5p,
hsa-miR-4658, hsa-miR-192-5p, hsa-miR-4478, hsa-miR-6753-5p, hsa-miR-4689, hsa-miR-1237-5p, hsa-miR-4743-3p, hsa-miR-1343-5p, hsa-miR-95-3p, hsa-miR-4726-5p, hsa-miR-4740-3p, hsa-miR-3616-3p, hsa-miR-367-5p, hsa-miR-4289, hsa-miR-6749-5p, hsa-miR-4700-5p, hsa-miR-25-3p, hsa-miR-373-5p, hsa-miR-6841-5p, hsa-miR-1267, hsa-miR-7855-5p, hsa-miR-5584-5p, hsa-miR-124-3p, hsa-miR-5696, hsa-miR-4747-5p,
hsa-miR-548aj-3p, hsa-miR-548aq-3p, hsa-miR-30b-3p, hsa-miR-6805-5p, hsa-miR-4668-5p, hsa-miR-203a-5p, hsa-miR-181b-5p, hsa-miR-4276, hsa-miR-320a-3p, hsa-let-7g-5p, hsa-miR-5581-3p, hsa-miR-657, hsa-miR-506-3p, hsa-miR-17-5p, hsa-miR-4310, hsa-miR-15a-5p, hsa-miR-6761-5p, hsa-miR-6803-3p, hsa-miR-708-5p, hsa-miR-548bb-3p, hsa-miR-4487, hsa-miR-1825, hsa-let-7a-3p, hsa-miR-3180-3p, hsa-miR-6812-5p,
hsa-miR-4729, hsa-miR-335-5p, hsa-miR-1288-3p, hsa-miR-6828-3p, hsa-miR-6804-3p, hsa-miR-4260, hsa-miR-1909-5p, hsa-miR-4673

microRNA set: cyclin-dependent protein serine/threonine kinase inhibitor activity (GO:0004861)
